Organism: Homo sapiens
Source: Gene Ontology annotations
Aspect: biological process
Evidence codes: IBA biological aspect of ancestor; ISS sequence or structural similarity

Genes annotated directly (2):
- OTOP1 (otopetrin 1): involved in, IBA
- SLC44A4 (solute carrier family 44 member 4): involved in, ISS

GO term: otolith formation
The process that gives rise to an otolith. This process pertains to the initial formation of a structure from unspecified parts.
Identifier: GO:0032475
Parent terms: is a anatomical structure formation involved in morphogenesis; part of otolith morphogenesis
